Organism: Mus musculus
Source: Alliance of Genome Resources curated wild-type expression
Aspect: anatomical structure

Genes expressed here (1):
- Hoxd13 (homeobox D13): (TS23, RNA in situ) PMID:7490883; (TS27, RNA in situ) PMID:7490883

Further genes annotated to more specific terms (22):
- Adh1 (alcohol dehydrogenase 1 (class I))
- Appl2 (adaptor protein, phosphotyrosine interaction, PH domain and leucine zipper containing 2)
- Ar (androgen receptor)
- Atp1b1 (ATPase, Na+/K+ transporting, beta 1 polypeptide)
- Bmp2 (bone morphogenetic protein 2)
- Ca12 (carbonic anhydrase 12)
- Ceacam1 (CEA cell adhesion molecule 1)
- Dusp5 (dual specificity phosphatase 5)
- Fgfbp1 (fibroblast growth factor binding protein 1)
- Fgfr2 (fibroblast growth factor receptor 2)
- Hr (Hr, lysine demethylase and nuclear receptor corepressor)
- Igf2r (insulin-like growth factor 2 receptor)
- Igsf8 (immunoglobulin superfamily, member 8)
- Ihh (Indian hedgehog)
- Lgals7 (lectin, galactose binding, soluble 7)
- M6pr (mannose-6-phosphate receptor, cation dependent)
- Pten (phosphatase and tensin homolog)
- Stk11 (serine/threonine kinase 11)
- Syt1 (synaptotagmin I)
- Tff3 (trefoil factor 3, intestinal)
- Trp63 (transformation related protein 63)
- Wnt4 (WNT family member 4)

Structure: rectum mucosa
Identifier: EMAPA:27081
Parent terms: is a large intestine mucosa; part of rectum
Child terms with annotated genes: rectum epithelium (23)
